Disease: Achondrogenesis type 2
Species: Homo sapiens
Database: Orphanet rare diseases and associated genes
Description: A rare, lethal type of achondrogenesis, and part of the spectrum of type 2 collagen-related bone disorders, characterized by severe micromelia, short neck with large head, small thorax, protuberant abdomen, underdeveloped lungs, distinctive facial features such as a prominent forehead, a small chin, a cleft palate (in some) and distinctive histological features of the cartilage.
Identifier: ORPHA:93296
Parent terms: is a Achondrogenesis; is a Type 2 collagen-related bone disorder

Associated genes (1):
- COL2A1 (collagen type II alpha 1 chain): disease-causing germline mutation(s), PMID:10797431
